# GO0090031 positive regulation of steroid hormone biosynthetic process

Organism: Rattus norvegicus
Source: miEAA, miRWalk GO mature

microRNAs (5):
- rno-miR-378a-3p
- rno-miR-133b-3p
- rno-miR-1-3p
- rno-miR-206-3p
- rno-miR-320-3p
